PD232989
Homo sapiens, Probes & Drugs

Targets (4):
- LMNA (lamin A/C): biochemical pActivity 7.7
- MAPT (microtubule associated protein tau): biochemical pActivity 4.8
- PTPN11 (protein tyrosine phosphatase non-receptor type 11): biochemical pActivity 4.7
- RORC (RAR related orphan receptor C): biochemical pActivity 4.6
